# plasma membrane (part 2 of 4)

Organism: Rattus norvegicus
Source: Gene Ontology annotations
Aspect: cellular component
Further genes annotated only to more specific terms: 640
Evidence codes: EXP inferred from experiment; IBA biological aspect of ancestor; IC inferred by curator; IDA direct assay; IEA electronic annotation; IGI genetic interaction; IMP mutant phenotype; ISO sequence orthology; ISS sequence or structural similarity; NAS non-traceable author statement; TAS traceable author statement

The membrane surrounding a cell that separates the cell from its external environment. It consists of a phospholipid bilayer and associated proteins.

Genes annotated directly, continued:
- Mpz: is active in, IBA | located in, ISS; IEA; ISO | part of, IMP PMID:10212299
- Mtor: is active in, ISS; ISO | located in, ISS; IEA
- Myh9: located in, ISS; ISO; ISS PMID:2477373
- Myo1b: is active in, IBA | located in, IDA PMID:17298083; IEA; ISO
- Myzap: located in, EXP PMID:18849881; EXP PMID:20093627; IEA
- Nae1: located in, EXP PMID:14557245; IEA
- Napa: located in, IDA PMID:12663329; IEA
- Ncf1: located in, IDA PMID:24445059; IEA; ISO
- Ncs1: located in, EXP PMID:11526106; IEA; ISO
- Nfasc: is active in, IBA | located in, IDA PMID:11470829; TAS; IEA; ISO
- Ngfr: is active in, IBA | located in, EXP PMID:20036257; EXP PMID:22155786; EXP PMID:24908487; EXP PMID:3027580; 3 more
- Ninj1: is active in, ISS; IBA; IEA; ISO | located in, ISS; IEA; ISO
- Nlgn1: located in, IDA (part of dendrite; part of hippocampal neuron) PMID:15519238; IDA PMID:37865312; TAS; ISS; 2 more
- Nlgn2: located in, IDA PMID:19914352; IDA PMID:37865312; IEA; ISO
- Nlgn3 (neuroligin 3): is active in, IBA | located in, EXP PMID:15152050; IEA; ISO
- Nlrp6: located in, EXP PMID:18413781; IEA
- Notch1: located in, IDA PMID:20951801; TAS; ISS; IEA; 1 more
- Npc1l1: is active in, IBA | located in, EXP PMID:29880681; IEA; ISO
- Npffr1: is active in, IBA; ISO | located in, EXP PMID:11024015; IEA
- Npffr2: is active in, IBA; IEA; ISO | located in, EXP PMID:11024015; IEA; ISO
- Nphs1: is active in, IBA | located in, IDA PMID:20534871; TAS; IEA; ISO
- Npr3 (natriuretic peptide receptor 3): located in, IC PMID:9843699; ISS; IEA; ISO
- Nptn: is active in, IBA | located in, TAS; IEA
- Npy4r: is active in, IBA | located in, EXP PMID:8643536; IEA; ISO
- Nrxn1: is active in, IBA | located in, IDA PMID:22235116; TAS
- Nsf: located in, IDA PMID:12663329; ISO
- Nt5e: is active in, IBA; ISO | located in, IDA PMID:1770988; EXP PMID:2148114; EXP PMID:2298743; IEA; 1 more | part of, IDA PMID:6017738
- Ntrk1: is active in, IBA | located in, EXP PMID:1312719; EXP PMID:16306406; IDA PMID:17724123; EXP PMID:1850821; 6 more
- Ntrk2: is active in, IBA | located in, IDA PMID:1645620; TAS; IEA; ISO
- Ntrk3: is active in, IBA | located in, TAS; IEA
- Ntsr1: is active in, IBA | located in, EXP PMID:1694443; EXP PMID:24453215; EXP PMID:26205105; ISS; 2 more
- Ogt: located in, EXP PMID:18288188; ISS; IEA; ISO
- Opn4: is active in, IBA | located in, EXP PMID:11834834; ISS; IEA; ISO
- Oprm1: is active in, IBA | located in, EXP PMID:8240812; EXP PMID:8393525; IEA; ISO
- Or6a2: is active in, ISS; IBA; ISO | located in, IEA
- Oxtr: is active in, IDA PMID:207528; IDA PMID:7577971; IBA; ISO | located in, IEA; ISO
- P2rx1: is active in, IBA | located in, EXP PMID:9606184; IEA; ISO
- P2rx2: is active in, IBA | located in, IDA PMID:15313628; IEA; ISO
- P2rx3: is active in, IBA | located in, IMP PMID:7566119; EXP PMID:7566120; IEA; ISS; 1 more
- P2rx4: is active in, IBA | located in, EXP PMID:15985462; IDA PMID:17785580; IMP PMID:8551329; IEA; 2 more
- P2rx6: is active in, IBA | located in, EXP PMID:15044628; EXP PMID:16452399; IEA
- P2rx7: is active in, IBA | located in, IDA PMID:12857854; IDA PMID:17785580; TAS; IEA; 2 more
- P2ry1: is active in, IBA | located in, IDA PMID:20847060; EXP PMID:7779087; ISS; IEA; 1 more
- P2ry12: is active in, IBA | located in, ISS (part of cerebral cortex; part of microglial cell; part of Ammon's horn); IEA; ISO
- Pacsin1: is active in, IBA | located in, IDA PMID:21725280; IEA
- Pacsin2: is active in, IBA | located in, EXP PMID:22718246; ISS; IEA; ISO
- Pak1: located in, EXP PMID:9032240; ISS; IEA; ISO; 1 more
- Palm: located in, IDA PMID:16847661; IEA; ISO
- Panx1 (Pannexin 1): is active in, IBA | located in, IDA PMID:17715132; ISS; IEA; ISO
- Parva: located in, EXP PMID:11134073; IEA
- Pcdha4: located in, IEA; ISO; ISS | is active in, IBA
- Pdgfra: is active in, IBA | located in, IDA PMID:11788434; ISS; IEA; ISO
- Pdgfrb: is active in, IBA | located in, IDA PMID:10802145; IDA PMID:11788434; IEA; ISO
- Pdxp: colocalizes with, ISS | located in, ISS; IEA; ISO
- Phlpp1: located in, EXP PMID:20819118; IEA; ISO
- Picalm (phosphatidylinositol binding clathrin assembly protein): located in, IDA PMID:18842885; ISS; IEA; ISO
- Pick1: located in, TAS; ISS; ISO
- Pip5k1c: is active in, IBA | located in, EXP PMID:12847086; IEA
- Pkn1 (protein kinase N1): located in, EXP PMID:15375078; IEA
- Pla2g2a: located in, EXP PMID:2722857; IEA; ISO
- Plaur: is active in, IBA; ISO | located in, EXP PMID:1321734; IEA; ISO
- Plcg1 (phospholipase C, gamma 1): is active in, ISO | located in, TAS; ISO
- Plcg2: is active in, ISO | located in, TAS; ISS; ISO
- Plekhg5: is active in, IBA | located in, EXP PMID:16467373; IEA; ISO
- Plpp1: is active in, IBA | located in, IDA PMID:10359651; IDA PMID:8663293; IEA; ISO
- Plppr1: is active in, IBA | located in, IDA PMID:14750979; IEA
- Plscr1: is active in, IBA | located in, IDA PMID:17712045; IDA PMID:18579528; ISS; IEA; 1 more
- Plvap: located in, EXP PMID:10366592; EXP PMID:10557298; IEA
- Ppp3cb: located in, IDA (part of type B pancreatic cell) PMID:11978799; ISO
- Prf1: is active in, ISO | located in, EXP PMID:2809217; IEA; ISO
- Prkca (protein kinase C, alpha): is active in, ISO | located in, EXP PMID:15271671; EXP PMID:19346474; IEA; ISO
- Prkcg: located in, IDA PMID:12471040; EXP PMID:14688616; IEA; ISO
- Prkcz: located in, IDA PMID:11525734; ISO
- Prkg2: located in, EXP PMID:9465038; IEA; ISO
- Prnp: is active in, IBA | located in, IDA PMID:37819170; ISS; IEA; ISO
- Prom2: located in, IDA PMID:17109118; ISO
- Prrt1: located in, EXP PMID:26660156; IEA
- Prrt2: is active in, IBA | located in, EXP PMID:27172900; IEA; ISO
- Prss30: located in, NAS PMID:14669991; IEA
- Prx: located in, EXP PMID:10671475; EXP PMID:11430802; EXP PMID:8155317; IEA; 1 more
- Ptger3: is active in, IBA | located in, EXP PMID:11006128; IDA PMID:15292051; EXP PMID:8393672; IEA; 1 more
- Pth1r (parathyroid hormone 1 receptor): is active in, IBA | located in, EXP PMID:1313566; IEA; ISO
- Ptpn1: colocalizes with, ISS; IEA | located in, ISO
- Ptpn2: colocalizes with, ISS | located in, IEA; ISO
- Ptprc: located in, IDA PMID:3158393; ISS; IEA; ISO
- Ptprn: located in, IDA PMID:8641276; IEA; ISO
- Ptprs: located in, EXP PMID:22519304; IEA; ISO
- Ptprz1: located in, IDA PMID:16814777; IEA; ISO
- Rab10 (RAB10, member RAS oncogene family): colocalizes with, ISS | located in, ISO
- Rab14: located in, IDA PMID:15004230
- Rab26: located in, IDA PMID:10857477
- Rab3gap2: is active in, IBA | located in, ISS
- Rabac1: located in, EXP PMID:10751420; IEA
- Rac1: is active in, IBA | located in, EXP PMID:16040606; TAS; IEA; ISO
- Raf1: located in, IDA PMID:19878719; IEA; ISO
- Ramp2: colocalizes with, ISS | located in, ISS; IEA; ISO
- Rapgef2: is active in, IBA | located in, IDA PMID:12391161; IEA; ISO
- Rapgef3: colocalizes with, IDA (part of thyroid follicular cell) PMID:21047789 | located in, ISO
- Rasd2: located in, IDA PMID:14724584; IEA
- Rdx: colocalizes with, IDA (part of thyroid follicular cell) PMID:21047789; IEA | located in, IEA; ISO
- Rem2: is active in, IBA | located in, EXP PMID:10727423; IEA
- Rgs14: is active in, IBA | located in, IDA PMID:16870394; IDA PMID:21158412; IEA; ISO
- Rgs7bp (regulator of G-protein signaling 7 binding protein): located in, EXP PMID:21343290; IEA; ISO
- Rgs8: located in, EXP PMID:12880183; IEA
- Rhd: is active in, IBA | located in, IEA; ISS
- Rhov: is active in, IBA | located in, EXP PMID:15664990; EXP PMID:16641371; IEA
- Ric8a: is active in, IBA; IEA; ISO | located in, IDA PMID:21158412
- Ric8b: is active in, ISS; IBA; ISO | located in, IEA; ISO
- Rims1: located in, IGI with Unc13b PMID:21262469; IEA
- Rnpep: located in, IDA PMID:9405297
- Robo1: is active in, IBA | located in, EXP PMID:28859078; TAS; IEA; ISO
- Rtn2: located in, EXP PMID:18096700; IEA
- Rtn4r: located in, EXP PMID:15673660; EXP PMID:19420245; EXP PMID:22325200; ISS; 2 more
- Rtn4rl1: located in, EXP PMID:15673660; ISS; IEA; ISO
- Rtn4rl2: is active in, IBA | located in, EXP PMID:12694398; EXP PMID:15673660; EXP PMID:19420245; ISS; 2 more
- Rundc3a: located in, IDA PMID:11071862
- S100a9: located in, EXP PMID:21487906; IEA; ISO
- Scarb1: located in, IDA PMID:24814604; ISS; IEA; ISO
- Scn10a: is active in, ISS; IEA; ISO | located in, IEA; ISS; ISO
- Scn11a: is active in, IDA PMID:10196578; ISO | located in, IEA; ISO
- Scn1a: is active in, ISO | located in, IEA; ISS; ISO
- Scn1b: is active in, ISO | located in, IDA PMID:11470829; TAS; IEA; ISO
- Scn2a: is active in, ISO | located in, EXP PMID:10827969; IDA PMID:24297919; IDA PMID:28029095; IEA; 1 more
- Scn2b: is active in, IBA; IEA; ISO | located in, IDA PMID:22992729; IEA
- Scn3a: is active in, ISO | located in, IEA; ISS; ISO
- Scn4a: located in, IDA PMID:16303569; EXP PMID:2559760; EXP PMID:28012039; IEA; 2 more
- Scn4b: is active in, IBA | located in, EXP PMID:12930796; ISS; IEA; ISO
- Scn5a (sodium voltage-gated channel alpha subunit 5): is active in, ISO | located in, IDA PMID:21617128; IEA; ISO
- Scn7a: is active in, ISS; IBA; ISO | located in, IEA; ISS; ISO
- Scn8a: located in, EXP PMID:9603190; IEA; ISO
- Scnn1a: is active in, IBA; ISO | located in, NAS PMID:24419567; ISS; IEA; ISO
- Scnn1b: is active in, IBA; ISO | located in, NAS PMID:24419567; ISS; IEA; ISO
- Scnn1g: is active in, IBA; ISO | located in, NAS PMID:24419567; ISS; IEA; ISO
- Sctr: is active in, IBA | located in, EXP PMID:7476911; EXP PMID:9506976; IEA; ISO
- Sdc2: located in, TAS; ISO
- Sdc3: located in, IDA PMID:8175719; IEA
- Sell: located in, EXP PMID:1378303; ISS; IEA; ISO
- Sema4f: is active in, IBA | located in, EXP PMID:10051670; IEA; ISO
- Serinc1: located in, IDA PMID:16120614; ISO
- Serinc2: located in, IEA; ISO; ISS PMID:16120614
- Serinc5: located in, ISS; IEA; ISO; ISS PMID:16120614
- Sgip1: located in, ISO; ISS PMID:17626015
- Sgms2: is active in, IBA | located in, IDA PMID:17210739; IEA; ISO
- Sh3pxd2a: located in, IDA PMID:19540230
- Shank3: located in, ISS (part of neuron spine; part of cerebral cortex neuron); ISO
- Sigmar1: located in, IDA PMID:20223280; ISS; IEA; ISO
- Sirpa (signal-regulatory protein alpha): is active in, IBA | located in, TAS; ISO
- Slamf1: is active in, IEA; ISO | located in, ISO
- Slc10a7: is active in, IBA | located in, IDA PMID:17628207; ISS; IEA; ISO
- Slc12a3: is active in, IDA PMID:16887815; ISO | located in, IDA PMID:16275913; IEA; ISO
- Slc14a2: is active in, IBA | located in, EXP PMID:16959825; IEA; ISO
- Slc14a2_v3: is active in, IBA | located in, EXP PMID:16959825; IEA; ISO
- Slc16a1 (solute carrier family 16 member 1): is active in, IBA; ISO | located in, IDA PMID:11719518; IDA PMID:17127621; EXP PMID:19473976; EXP PMID:8526936; 2 more
- Slc16a2: is active in, IBA | located in, EXP PMID:12871948; IDA (part of brain microvascular endothelial cell) PMID:18687783; ISS; IEA; 1 more
- Slc16a3: is active in, IBA; IEA; ISO | located in, IDA PMID:10921872; ISS; IEA; ISO
- Slc16a7 (solute carrier family 16 member 7): is active in, IBA | located in, EXP PMID:15917240; EXP PMID:20695846; ISS; IEA; 1 more
- Slc16a9: is active in, IBA | located in, IDA PMID:34075817; IEA; ISO
- Slc17a6: located in, EXP PMID:18080752; IEA
- Slc18a2: located in, IDA PMID:1438304
- Slc19a1: is active in, IBA | located in, EXP PMID:19243012; IEA; ISO
- Slc1a1: is active in, IBA; ISO | located in, EXP PMID:11242046; IDA PMID:17868307; EXP PMID:19720795; EXP PMID:9011753; 3 more
- Slc1a2 (solute carrier family 1 member 2): is active in, IBA | located in, IMP PMID:1448170; EXP PMID:7913472; ISS; IEA; 1 more
- Slc1a3 (solute carrier family 1 member 3): is active in, IBA | located in, IMP PMID:1279699; EXP PMID:8387171; ISS; IEA; 1 more
- Slc1a6: is active in, IBA | located in, IMP PMID:26690923; IEA; ISO
- Slc20a2: is active in, IBA | located in, EXP PMID:20526720; IEA; ISO
- Slc22a1: is active in, IBA | located in, EXP PMID:10570053; IDA PMID:12176030; IEA; ISO
- Slc22a2 (solute carrier family 22 member 2): is active in, IBA | located in, IDA PMID:12176030; ISO
- Slc22a3: is active in, IBA | located in, IDA PMID:27659446; IEA; ISO
- Slc22a5: is active in, IBA; ISO | located in, IDA (part of astrocyte) PMID:17995936; IDA PMID:28257821; ISS; ISO
- Slc23a2 (solute carrier family 23 member 2): located in, EXP PMID:10331392; IEA; ISO
- Slc24a2: is active in, IBA | located in, EXP PMID:9461611; IEA; ISO
- Slc26a2: is active in, IBA; IEA; ISO | located in, EXP PMID:9575183; ISS; IEA; ISO
- Slc26a4: is active in, IBA | located in, IDA PMID:26791486; IEA; ISO
- Slc27a1: is active in, IBA | located in, EXP PMID:15848183; IEA; ISO
- Slc28a1: is active in, IBA | located in, EXP PMID:11375981; IDA PMID:8027026; EXP PMID:8967974; IEA; 1 more
- Slc28a2: is active in, IBA | located in, IDA (part of hepatocyte) PMID:16390326; IDA (part of neuron; part of striatum) PMID:22001157
- Slc29a4: is active in, IBA | located in, IEA; ISO | part of, IDA PMID:21538354
- Slc2a1: is active in, IBA; ISO | located in, IDA PMID:18668520; EXP PMID:2211693; IDA (part of hippocampal formation) PMID:27881773; ISS; 2 more
- Slc2a13: located in, EXP PMID:11500374; ISO
- Slc2a2: is active in, IBA | located in, IDA PMID:3048704; IEA; ISO
- Slc2a3: is active in, IBA | located in, IDA PMID:18668520; IDA (part of hippocampal formation) PMID:27881773; ISS; IEA; 1 more
- Slc2a4: is active in, IBA; ISO | located in, IDA (part of ventricular cardiac muscle cell) PMID:20080987; EXP PMID:2211693; IDA (part of hippocampal formation) PMID:27881773; IEA; 1 more
- Slc2a5: is active in, IBA | located in, EXP PMID:26416735; IDA PMID:8333543; IDA PMID:9820812; IEA; 1 more
- Slc2a8: located in, EXP PMID:10671487; IEA; ISO
- Slc30a1: located in, IDA PMID:24951051; IMP PMID:28091657; IDA PMID:7882967; IEA; 1 more
- Slc31a1: is active in, IBA | located in, EXP PMID:23123662; IEA; ISO
- Slc34a1: located in, IDA PMID:10370077; EXP PMID:8691716; EXP PMID:9058191; IEA; 1 more
- Slc36a1: located in, IDA PMID:12598615; IEA; ISO
- Slc36a2: located in, EXP PMID:12727219; EXP PMID:15644866; ISS; IEA; 1 more
- Slc38a1: is active in, IBA; ISO | located in, IDA PMID:10660562; EXP PMID:12684517; EXP PMID:15054072; IEA; 1 more
- Slc38a2: is active in, IBA | located in, IDA PMID:11311116; IDA PMID:11834730; IDA PMID:12054432; IDA PMID:15561425; 6 more
- Slc38a3: is active in, IBA | located in, IDA PMID:10619430; IDA PMID:17148440; IDA PMID:19596860; IDA PMID:21525297; 3 more
- Slc38a5: is active in, IBA | located in, IDA PMID:15390093; EXP PMID:22821889; IEA; ISO
- Slc39a3 (solute carrier family 39 member 3): is active in, ISS; IBA | located in, ISS; IEA; ISO
- Slc39a6: is active in, IBA | located in, EXP PMID:15867272; ISS; IEA; ISO
- Slc39a8: is active in, IBA | located in, IDA PMID:22898811; IEA; ISO
- Slc3a2: located in, EXP PMID:10391916; EXP PMID:11095508; EXP PMID:9480885; ISS; 2 more
- Slc44a1: is active in, IBA | located in, EXP PMID:19236841; ISS; IEA; ISO
- Slc44a2: located in, EXP PMID:19236841; ISS; IEA; ISO
- Slc47a1 (solute carrier family 47 member 1): located in, IDA PMID:17296166; EXP PMID:17327464; IEA; ISO
- Slc4a11: is active in, IBA | located in, IDA (part of kidney; part of kidney outer medulla inner stripe; part of inner medulla of kidney) PMID:17715183; ISO
- Slc4a3: is active in, IBA | located in, IDA PMID:10548554; IEA; ISO
- Slc4a7: is active in, IBA | located in, EXP PMID:15718246; IEA; ISO
- Slc4a8: is active in, IBA | located in, IDA (part of cerebral cortex; part of cerebellum) PMID:17715183; IDA PMID:18359573; IMP PMID:34584093; IEA; 1 more
- Slc52a2: is active in, IBA; ISO | located in, IDA PMID:18632736; IDA PMID:19122205; IEA; ISO
- Slc52a3: is active in, IBA; ISO | located in, IDA PMID:19122205; IEA; ISO
- Slc5a11: is active in, IBA | located in, IDA PMID:17932225
- Slc5a5: is active in, IDA PMID:18339708; IBA; ISO | located in, IDA PMID:18339708; IDA PMID:9341168; IEA; ISO
- Slc6a1 (solute carrier family 6 member 1): is active in, IBA; ISO | located in, EXP PMID:15234345; IEA; ISO
- Slc6a11: is active in, IBA | located in, IDA PMID:8731228; IEA
- Slc6a13: is active in, IBA | located in, IDA (part of hepatocyte) PMID:22384273; IDA (part of hepatocyte) PMID:22678999; EXP PMID:22896705; IEA; 1 more
- Slc6a14: located in, IDA PMID:22561015
- Slc6a3: is active in, IBA | located in, IDA (part of dopaminergic neuron) PMID:21399631; IEA; ISO
- Slc6a4: is active in, IBA | located in, IDA PMID:10716733; IDA PMID:11709063; IDA PMID:15627510; EXP PMID:16870614; 4 more
- Slc6a5: is active in, IBA | located in, EXP PMID:25480793; EXP PMID:40725001; ISS; IEA; 1 more
- Slc6a6: is active in, IBA; ISO | located in, IDA PMID:18501699; IDA (part of microglial cell) PMID:25004465; IEA; ISO
- Slc6a8 (solute carrier family 6 member 8): is active in, IBA | located in, IDA PMID:32115505; IEA; ISO
- Slc6a9: is active in, IBA | located in, IDA PMID:12091465; IDA PMID:16181645; IEA; ISO
- Slc7a5: is active in, IBA; ISO | located in, IDA PMID:11311135; EXP PMID:16027961; ISS; IEA; 1 more
- Slc7a9: is active in, IBA | located in, IDA PMID:16358225; ISO
- Slc8a1: is active in, IBA | located in, EXP PMID:10894800; EXP PMID:12502557; EXP PMID:16914199; EXP PMID:8422940; 3 more
- Slc8a2: is active in, IBA | located in, EXP PMID:16914199; EXP PMID:8021246; EXP PMID:9486131; ISS; 2 more
- Slc8a3: located in, EXP PMID:16914199; EXP PMID:8798769; EXP PMID:9486131; ISS; 2 more
- Slc9a1: is active in, IBA | located in, IDA PMID:18321853; IDA PMID:21543739; ISS; IEA; 1 more
- Slco1c1: located in, IDA (part of brain microvascular endothelial cell) PMID:18687783; ISS; IEA; ISO
- Smagp: located in, EXP PMID:15021913; IEA; ISO
- Smpd2: located in, TAS; ISO | part of, IEA
- Smpd3: located in, EXP PMID:15059969; ISS; IEA; ISO
- Snap23: is active in, ISS; IBA; ISO | located in, IEA; ISO
- Snap25: is active in, IBA | located in, IDA (part of hippocampal neuron) PMID:21986494; IEA; ISO
- Snap91: located in, IDA PMID:18842885; IEA
- Sod1: colocalizes with, ISS; IEA | located in, ISO
- Sorbs1: located in, EXP PMID:10085297; IEA; ISO
- Sptan1: is active in, IBA | located in, IDA PMID:16870704
- Sptbn4: is active in, IBA | located in, ISS
- Src: is active in, IBA; ISO | located in, TAS; ISS; IEA; ISO
- Steap4: is active in, IBA | located in, EXP PMID:23733181; ISS; IEA; ISO
- Stim1: is active in, IBA; ISO | located in, EXP PMID:16208375; ISS; IEA; ISO
- Stk17b: located in, EXP PMID:11481038; IEA
- Stx1a: is active in, IBA | located in, IDA PMID:17301173; IDA PMID:18167541; IDA PMID:20484665; EXP PMID:22411134; 4 more
- Stx1b: is active in, IBA | located in, ISS (part of hippocampal neuron; part of layer of hippocampus; part of cerebellum); ISO
- Stx3: is active in, IBA | located in, TAS PMID:16598260; IDA PMID:17442889; IEA; ISO
- Stx4 (syntaxin 4): is active in, IBA; ISO | located in, EXP PMID:32963038; IEA; ISO
- Stxbp1: colocalizes with, IDA PMID:17442889 | located in, IEA; ISO
- Svip: located in, EXP PMID:12529442; IEA
- Syndig1: located in, EXP PMID:20152115; ISS; IEA; ISO
- Synj2: located in, EXP PMID:11498538; IEA; ISO
- Syt1: is active in, IBA | located in, IDA PMID:18179895
- Syt3: is active in, IBA | located in, EXP PMID:11823420; IEA
- Syt7: is active in, IBA | located in, EXP PMID:11823420; IEA
- Taar7d (trace-amine-associated receptor 7d): is active in, IDA PMID:37225986; IBA | located in, IEA
- Tacr1: is active in, IBA | located in, IDA PMID:7545030; IEA; ISO
- Tamalin: is active in, IBA | located in, EXP PMID:11850456; IEA; ISO
- Tenm2: is active in, IBA | located in, IDA PMID:21724987; ISS; IEA; ISO
- Tex101: located in, EXP PMID:11809740; ISS; IEA; ISO
- Tfrc: is active in, ISO | located in, IDA (part of neuron) PMID:10747907; ISS; IEA; ISO
- Tgm2: located in, EXP PMID:14970202; IEA; ISO
- Thy1: located in, IDA PMID:15547945; IEA
- Tmed10: located in, IDA PMID:18627576; IDA PMID:8663407; IEA
- Tmed2: located in, IDA PMID:8663407
- Tmeff1: is active in, ISS; IBA; ISO | located in, ISS; IEA; ISO
- Tmem150a: is active in, IBA | located in, EXP PMID:10858565; ISS; IEA; ISO
- Tmem163: is active in, IEA; ISO | located in, ISS; IEA
- Tmem184a: located in, IDA PMID:26769966; IEA
- Tmem81 (transmembrane protein 81): is active in, IBA; IEA; ISO | located in, ISS; IEA
- Tmprss11g: is active in, IBA | located in, IDA PMID:15558215; IEA
- Tns1: located in, IDA PMID:16962284
- Tpra1: is active in, IBA | located in, IDA PMID:18459117
- Trak2: located in, IDA PMID:12034717
- Trdn: is active in, IBA | located in, IDA PMID:22422768; ISO | part of, IDA PMID:22422768
- Trhr: is active in, IDA PMID:12023974; IBA | located in, ISS; IEA; ISO
- Trpm2: is active in, IBA | located in, EXP PMID:11804595; EXP PMID:16260005; EXP PMID:16601673; EXP PMID:16651700; 4 more
- Trpm4: is active in, IBA | located in, IDA PMID:19945433; ISS; IEA; ISO
- Trpv1: is active in, IBA | located in, IDA PMID:11226139; EXP PMID:11578842; EXP PMID:15857679; IDA PMID:16800863; 4 more
- Trpv2: is active in, IBA | located in, EXP PMID:14622291; IDA PMID:14991772; EXP PMID:15249591; IEA; 1 more
- Trpv5: is active in, IBA | located in, IMP PMID:10875938; ISS; IEA; ISO
- Trpv6 (transient receptor potential cation channel, subfamily V, member 6): is active in, IBA | located in, EXP PMID:10428857; EXP PMID:17197020; EXP PMID:27296226; EXP PMID:28878326; 4 more
- Tspan1: is active in, IBA | located in, EXP PMID:31440771; IEA; ISO
- Tub: located in, IDA PMID:25213649; IEA
- Ube2b: located in, EXP PMID:15946855; IEA
- Unc5a: is active in, IBA | located in, EXP PMID:12598531; IDA PMID:19755150; IEA; ISO
- Unc5d: is active in, IBA | located in, EXP PMID:25374360; IEA; ISO
- Vamp2: is active in, IBA | located in, IDA PMID:15537656; IDA PMID:19690160; IDA PMID:32210233; IEA; 1 more
- Wdpcp: colocalizes with, ISS | located in, ISS; IEA
- Wdr54: located in, IDA PMID:37951137; IEA
- Wls: located in, IDA PMID:24333843; ISS; IEA; ISO
- Xkr6: is active in, ISS; IBA; IEA; ISO | located in, ISS; IEA
- Ykt6: located in, IEA; ISO; ISS PMID:9211930
- Zdhhc5: is active in, IBA | located in, EXP PMID:31547976; IEA; ISO

Genes annotated directly: located in, ISO (413):
Actl6a, Adam9, Ahnak2, Aig1, Aip, Ajap1, Ak1, Akr1b10, Akr1b15, Aldh3b3, Angpt1, Ankra2, Ankrd24, Ano10, Anxa8, Aph1a, Appl1, Ar, Araf, Arhgap1, Arhgap19, Arhgap21, Arhgap33, Arhgap45, Arhgef1,
Arhgef11, Arhgef18, Arhgef5, Arhgef7, Arpc2, Asap2, Asgr1, Ash2l, Asph, Astn1, Atg3, Atp1b3, Atp5f1b, Atp6v0a2, Atp6v1a, Atp9a, Atraid, B2m, Bag4, Baiap3, Bambi, Bcap31, Braf, Brca1, C13h1orf116,
C1qtnf1, C6h14orf180, C9, Cabp2, Cacna1d, Cacna1s, Cacnb4, Cald1, Cant1, Cast, Ccdc198, Ccdc70, Ccdc8, Ccdc88a, Ccn5, Ccnyl1, Cd226, Cd302, Cd33, Cd5l, Cdan1, Cdc42ep3, Cgn, Chmp1b, Chmp2a,
Chmp2b, Chmp4b, Chmp4c, Cish, Clca4, Clec10a, Clec1b, Clec4f, Clic2, Clic5, Cln3, Cnst, Cog3, Col13a1, Col25a1, Coro1c, Cplx4, Cpped1, Cracr2a, Csf2ra, Csf2rb, Csnk2b, Cst3, Ctnnd1, Ctns,
Ctsl, Cul7, Cyp2w1, Dapk1, Dbn1, Ddx3x, Def6, Dennd2b, Dennd4c, Diaph3, Dip2a, Dkk1, Dlg3, Dnajc9, Dnm1l, Dock8, Drc4, Dusp22, Ecscr, Eif2b1, Eif4a1, Elmo1, Eno3, Epb41, Epb41l3,
Ermap, Evi2a, Fam120a, Fam171a1, Fam174b, Fcer2, Fhl1, Flnb, Fmnl3, Gabarap, Gapdh, Gbp1, Gcsam, Ggnbp1, Glg1, Gnb5, Golga7b, Gp1ba, Gpd1l, Gpihbp1, Gpr143, Gpr179, Gpr31, Gpsm3, Gramd1b,
Grip1, Gsn, Gypa, H2bc12, H2bc12l1, H2bc14, H2bc18, H2bc21, H2bc27, H2bc3, H2bc6, H2bc8, H2bcl1, H2bcl2, Harbi1, Hdac11, Hist1h2bo, Hist1h2bq, Hm13, Hmgcs1, Hsd17b8, Hspa5, Hspb1, Igf1, Igsf23,
Il12b, Il12rb1, Il13ra1, Il21, Il23a, Ing2, Inppl1, Iqgap1, Itih4, Jade1, Jmjd6, Kank1, Katna1, Kcnmb2, Klc2, Kmt2e, Ksr1, Lamtor1, Lamtor1l1, Laptm5, Lilra5, Lratd2, Lrfn2, Lrrc70, Lst1,
Ltb, Ltbr, Ly6k, Ly9, Ly96, Magi1, Mall, Map7, Mapk8ip3, Marchf1, Mcc, Mcemp1, Mcf2, Mefv, Mesd, Mib2, Mif, Miga1, Mpp1, Mst1r, Mtfr1, Muc1, Mvb12b, Myh11, Myo6,
Nap1l2, Napg, Nckap1l, Net1, Nherf2, Nid2, Nin, Nipa1, Nln, Nptxr, Nrsn2, Obscn, Ocrl, Olfm4, Orai2, Osbpl2, Palm2akap2, Pdap1, Pde4a, Pde4d, Pdyn, Pdzd11, Pdzd2, Pign, Pik3cg,
Pik3r6, Pklr, Pla2g2d, Pla2g4c, Pla2g4e, Pla2g4f, Plin2, Plpp5, Plscr4, Pon2, Ppia, Ppial4d, Ppil2, Ppl, Ppp2ca, Ppp6r3, Pramex1, Prex2, Prkg1, Prmt8, Prss55, Prtg, Prtn3, Psd2, Psd3,
Ptch1, Ptprk, Ptprt, Pxn, Qrich1, Rab22a, Rab25, Ranbp9, Rangrf, Rap1gap2, Rap2a, Rasa1, Rasal3, Rccd1, Reep2, Reps1, Rhbdl2, Rhpn1, Rin1, Rnd1, Rnf144a, Rnf146, Rnf183, Rps3, RT1-A2,
RT1-Ba, RT1-Bb, RT1-CE16, RT1-CE5, RT1-Da, RT1-Db1, RT1-M3-1, Rtkn2, Ryr1, S100a10, S100a3, Sack1f, Scel, Scimp, Sde2, Sephs1, Septin2, Serinc3, Serpina12, Sgca, Sh2d3c, Sipa1l1, Slamf6, Slamf7, Slc22a16,
Slc30a5, Slc34a2, Slc35g1, Slc39a1, Slc47a2, Slc51a, Slc68a1, Slc9d1, Slco1b2, Slco3a1, Slitrk4, Smim1, Sphk2, Spn, Sppl3, Sri, Stac, Stac2, Stambp, Stau1, Stim2, Stx18, Stx7, Sulf1, Suv39h1

Identifier: GO:0005886
Synonyms: cell membrane; cellular membrane; cytoplasmic membrane; plasmalemma
Parent terms: is a membrane; part of cell periphery
Child terms with annotated genes: cornified envelope (53); immunological synapse (52); phagocytic cup (31); external side of plasma membrane (425); cytoplasmic side of plasma membrane (178); lateral plasma membrane (88); extrinsic component of plasma membrane (122); leading edge membrane (197); cell trailing edge membrane (2); growth cone membrane (9); sarcolemma (187); cell body membrane (40); tetraspanin-enriched microdomain (10); sperm plasma membrane (19); plasma membrane region (1543); plasma membrane protein complex (615); apical plasma membrane urothelial plaque (4)
